# 'de novo' AMP biosynthetic process

Organism: Homo sapiens
Source: Harmonizome dataset GO Biological Process Annotations 2025
Set type: biological process
Association: gene-biological process associations from curated gene annotations
Measurement: association by literature curation

The chemical reactions and pathways resulting in the formation of adenosine monophosphate (AMP) from inosine 5'-monophosphate (IMP). (Gene Ontology, GO_0044208)

Genes (7):
ADSL, ADSS1, ADSS2, ATIC, GART, PAICS, PFAS

Link: http://amigo.geneontology.org/amigo/term/GO:0044208
